Organism: Canis lupus familiaris
Source: Gene Ontology annotations
Aspect: molecular function
Evidence codes: IBA biological aspect of ancestor; IEA electronic annotation

Genes annotated directly: enables, IEA (15):
A0A8I3P8X6, JMJD6, KDM1A, KDM4A, KDM4B, KDM4C, KDM5A, KDM5B, KDM5C, KDM5D, KDM6A, LOC485121, PHF2, PHF8, UTY

Shown not to apply (1):
- JARID2 (jumonji and AT-rich interaction domain containing 2): enables, IBA

Further genes annotated to more specific terms (15):
RAD23B, RAD23A, KDM6B, KDM1B, KDM2A, KDM8, RIOX2, KDM3B, HR, KDM7A, RSBN1, KDM2B, JMJD1C, KDM3A, RIOX1

GO term: histone demethylase activity
Catalysis of the removal of a methyl group from a histone.
Identifier: GO:0032452
Parent terms: is a protein demethylase activity; is a histone modifying activity
Child terms with annotated genes: histone H3 demethylase activity (27); histone H4 demethylase activity (6)
